Set: GOBP_NEGATIVE_REGULATION_OF_CELL_PROJECTION_ORGANIZATION
Species: Homo sapiens
Database: MSigDB 2026.2.Hs, GO biological process
Description: negative regulation of cell projection organization
Exact source: GO:0031345

Members (163):
ABI3 ACP4 ADCY6 AKT1 AMIGO3 APOE APP ARF6 ARHGAP24 ARHGAP4 ARHGAP44 ARPIN BAG5 BCL11A CARM1 CBFA2T2 CCL21 CCP110 CD38 CDH1 CDK10 CDKL3 CEP128 CEP97 CERS2
CFL1 CIB1 CRMP1 DAB2 DCC DENND5A DGUOK DIP2B DKK1 DPYSL3 DPYSL5 DRAXIN DTNBP1 EFNA1 EFNB2 EFNB3 EPHA4 EPHA7 EVI5L EVL FGF13 FIGNL2 FKBP4 FYN GAK
GDI1 GDI2 GFI1 GLCE GORASP1 GRIN2B GRIN3A GRM5 HDAC2 HES1 HRG IL15RA INPP5F ITM2C KANK1 KATNIP KIAA0319 KIF24 KREMEN1 LIMA1 LIMK2 LPAR1 LRP4 LRRK2 LUZP1
MAG MAP2 MAP4 MARCHF7 MCF2 MDM2 MGARP MINAR1 MIR196A1 MIR210 MIR214 MIR219A1 MIR30B MPHOSPH9 MT3 MYLIP NEU4 NGEF NLGN1 NR2F1 NRXN1 ODF2L PAFAH1B1 PAQR3 PFN2
PLXNB3 PMP22 PRAG1 PRKCD PRNP PTEN PTPN1 PTPN9 PTPRG PTPRO PTPRS RAB10 RAB29 RAB3IP RAP1GAP RAPGEF2 RGMA RIT2 RNF6 RTCA RTN4 RTN4R RTN4RL1 RTN4RL2 RUFY3
SEMA3A SEMA3G SEMA5A SEMA6C SEMA6D SLIT1 SLIT2 SNAPIN SPOCK1 SPP1 SPRY2 SPRY3 SRGAP2C STAP1 STMN2 STMN3 STX1B TACSTD2 TBC1D30 TBC1D7 TCHP TESK1 THOC2 THY1 TRAK2
TRIM32 TRIM46 TRPC5 TRPV4 TSKU ULK1 ULK2 WDR44 WNT3A YAP1 YWHAH ZNF296 ZNF365
